Indol-1-yl-pyridin-4-yl-amine
Homo sapiens, Probes & Drugs

Targets (12):
- ADRA1A (adrenoceptor alpha 1A): biochemical pActivity 6.29
- ADRA1B (adrenoceptor alpha 1B): biochemical pActivity 6.29
- ADRA1D (adrenoceptor alpha 1D): biochemical pActivity 6.29
- ADRA2A (adrenoceptor alpha 2A): biochemical pActivity 8.1
- ADRA2B (adrenoceptor alpha 2B): biochemical pActivity 8.1
- ADRA2C (adrenoceptor alpha 2C): biochemical pActivity 8.1
- CHRM1 (cholinergic receptor muscarinic 1): biochemical pActivity 4.6
- CHRM2 (cholinergic receptor muscarinic 2): biochemical pActivity 4.6
- CHRM3 (cholinergic receptor muscarinic 3): biochemical pActivity 4.6
- CHRM4 (cholinergic receptor muscarinic 4): biochemical pActivity 4.6
- CHRM5 (cholinergic receptor muscarinic 5): biochemical pActivity 4.6
- SLC6A2 (solute carrier family 6 member 2): biochemical pActivity 5.6
